# cellulase activity

Organism: Arabidopsis thaliana
Source: Gene Ontology annotations
Aspect: molecular function
Evidence codes: IEA electronic annotation; ISS sequence or structural similarity; TAS traceable author statement

Catalysis of the endohydrolysis of (1->4)-beta-D-glucosidic linkages in cellulose, lichenin and cereal beta-D-glucans.

Genes annotated directly (5):
- GH9B1 (glycosyl hydrolase 9B1): enables, IEA; ISS PMID:9290636
- BGL2 (beta-1,3-glucanase 2): enables, TAS PMID:9881167
- BG3 (beta-1,3-glucanase 3): enables, TAS PMID:1824335
- GH9A1 (glycosyl hydrolase 9A1): enables, IEA; ISS PMID:9755157
- CEL2 (cellulase 2): enables, TAS PMID:10074717; IEA

Genes annotated directly: enables, IEA (24):
- GH9C3 (glycosyl hydrolase 9C3)
- CEL5 (cellulase 5)
- GH9B11 (glycosyl hydrolase 9B11)
- GH9B14 (glycosyl hydrolase 9B14)
- GH9C1 (glycosyl hydrolase 9C1)
- AT3G42153 (glycosyl hydrolase 9B9 protein)
- GH9B7 (glycosyl hydrolase 9B7)
- GH9B17 (glycosyl hydrolase 9B17)
- AT3G42155 (glycosyl hydrolase family 9 protein)
- GH9B16 (glycosyl hydrolase 9B16)
- GH9B18 (glycosyl hydrolase 9B18)
- GH9B9 (glycosyl hydrolase 9B9)
- GH9B13 (glycosyl hydrolase 9B13)
- GH9B6 (glycosyl hydrolase 9B6)
- GH9B15 (glycosyl hydrolase 9B15)
- GH9B12 (glycosyl hydrolase 9B12)
- GH9B8 (glycosyl hydrolase 9B8)
- KOR2 (Six-hairpin glycosidases superfamily protein)
- GH9A3 (glycosyl hydrolase 9A3)
- CEL3 (cellulase 3)
- GH9C2 (glycosyl hydrolase 9C2)
- GH9A4 (glycosyl hydrolase 9A4)
- GH9B5 (glycosyl hydrolase 9B5)
- GH9B10 (glycosyl hydrolase 9B10)

Identifier: GO:0008810
Parent terms: is a hydrolase activity, hydrolyzing O-glycosyl compounds
